Gene list: Fludarabine
Species: Homo sapiens
Database: Enrichr library MAGMA Drugs and Diseases
Set type: genes mapped to variants associated with a trait
Resource: https://github.com/nybell/drugsets/tree/main/DATA/GENESETS

Genes (20):
- DCK (deoxycytidine kinase)
- RRM1 (ribonucleotide reductase catalytic subunit M1)
- RRM2 (ribonucleotide reductase regulatory subunit M2)
- POLA1 (DNA polymerase alpha 1, catalytic subunit)
- SULT2B1 (sulfotransferase family 2B member 1)
- BAX (BCL2 associated X, apoptosis regulator)
- SLC29A1 (solute carrier family 29 member 1 (Augustine blood group))
- XIAP (X-linked inhibitor of apoptosis)
- IKZF1 (IKAROS family zinc finger 1)
- ATM (ATM serine/threonine kinase)
- CYP2E1 (cytochrome P450 family 2 subfamily E member 1)
- MPO (myeloperoxidase)
- CD40 (CD40 molecule)
- SLC22A12 (solute carrier family 22 member 12)
- PIK3CG (phosphatidylinositol-4,5-bisphosphate 3-kinase catalytic subunit gamma)
- NFE2L2 (NFE2 like bZIP transcription factor 2)
- SMAD3 (SMAD family member 3)
- ADA (adenosine deaminase)
- SLCO1B1 (solute carrier organic anion transporter family member 1B1)
- CXCL12 (C-X-C motif chemokine ligand 12)
